# positive regulation of interleukin-23 production (GO:0032747)

Organism: Mus musculus
Source: miEAA, GO Annotations indirect mature

microRNAs (21):
- mmu-miR-124-3p
- mmu-miR-125a-5p
- mmu-miR-146a-5p
- mmu-miR-150-5p
- mmu-miR-1942
- mmu-miR-1946a
- mmu-miR-1946b
- mmu-miR-203-3p
- mmu-miR-23a-3p
- mmu-miR-23b-3p
- mmu-miR-3082-5p
- mmu-miR-31-5p
- mmu-miR-329-3p
- mmu-miR-338-5p
- mmu-miR-362-3p
- mmu-miR-466f-3p
- mmu-miR-466h-3p
- mmu-miR-466i-3p
- mmu-miR-489-3p
- mmu-miR-669f-3p
- mmu-miR-871-5p
